Organism: Homo sapiens
Source: DisGeNET, all sources
Class: Neoplastic Process

Score 0.3 or more (5):
TSC2, TSC1, VEGFD, HES1, JAG2

Score 0.1 to 0.3 (3):
- MTOR (mechanistic target of rapamycin kinase)
- SLC12A3 (solute carrier family 12 member 3)
- TESC (tescalcin)

Score below 0.1, mostly text-mined (88):
ACTB, RPS6KB1, ESR1, MMP2, CTNNB1, ACE, EGF, EGFR, IGF1, IGF2, IGFBP2, PLAU, MAPK1, PTGS2, REN, SRF, VEGFA, A1BG, PARP1, AGT, ALDH1A1, ANXA6, BSG, DDR1, CD44,
CPT1A, CRK, MAPK14, CTLA4, CTSK, CYP19A1, DES, EDN1, EPHB2, GC, GJA1, IFNA1, IFNA13, IFNB1, LGALS3, LMNA, MMP1, MMP7, MMP9, MMP14, DDR2, TNFRSF11B, SERPINE1, PDCD1, PLA2G1B,
PLG, PRL, RPS6, CCL2, CXCL5, SELL, SFTPD, PMEL, SMN1, SMN2, SOX9, SPP1, STAT3, TIMP3, TNF, VEGFC, YWHAZ, AIMP2, FOSL1, HMGA2, GRAP2, GGPS1, GPNMB, AHSA1, PDPN,
PLAAT3, RNF19A, POLDIP2, CD274, ING4, PDGFC, COL18A1, UBASH3B, PLB1, COPD, MIR21, SFTPA1, SFTPA2

Disease: Lymphangioleiomyomatosis
UMLS: C0751674
